Relations of Homo sapiens EHBP1 in curated interaction databases, through Pathway Commons

EHBP1 interacts with AATK (IntAct/BioGRID) [PMID 35384245]; ACAP2 (IntAct/BioGRID) [PMID 27173435]; ARID3A (BioGRID) [PMID 33961781]; B3GAT1 (BioGRID) [PMID 34079125]; BET1 (IntAct/BioGRID) [PMID 29568061]; C11orf52 (BioGRID) [PMID 34079125]; CALML3 (BioGRID) [PMID 33961781]; CANX (IntAct/BioGRID) [PMID 29568061]; CAV1 (BioGRID) [PMID 34079125]; CDC42 (BioGRID) [PMID 31871319]; CDH1 (BioGRID) [PMID 25468996]; CELSR2 (BioGRID) [PMID 33961781]; CFTR (IntAct) [PMID 36012204]; COPS5 (IntAct/BioGRID) [PMID 21145461]; COPS6 (IntAct/BioGRID) [PMID 21145461]; COX14 (IntAct/BioGRID) [PMID 29568061]; CXADR (BioGRID) [PMID 34079125]; DCAF15 (BioGRID) [PMID 31452512]; DCTN2 (BioGRID) [PMID 34079125]; DERL1 (BioGRID) [PMID 34079125]; EBAG9 (BioGRID) [PMID 34079125]; EEF1AKMT3 (BioGRID) [PMID 33961781]; EGFR (IntAct/BioGRID) [PMID 35384245]; EHD2 (BioGRID) [PMID 14676205]; EMD (BioGRID) [PMID 34079125].
EHBP1 interacts with EPHA5 (IntAct/BioGRID) [PMID 35384245]; EPHA7 (IntAct/BioGRID) [PMID 35384245]; EPHB2 (IntAct/BioGRID) [PMID 35384245]; EZR (IntAct/BioGRID) [PMID 29568061]; FGFR1 (IntAct/BioGRID) [PMID 35384245]; FGFR4 (IntAct/BioGRID) [PMID 35384245]; FIS1 (BioGRID) [PMID 32877691]; FKBP8 (BioGRID) [PMID 32877691]; FLOT1 (BioGRID) [PMID 34079125]; GJA1 (BioGRID) [PMID 34079125]; GJD3 (BioGRID) [PMID 34079125]; H1-2 (IntAct/BioGRID) [PMID 30021884]; H1-5 (IntAct/BioGRID) [PMID 30021884]; HDAC1 (BioGRID) [PMID 34709266]; HNRNPL (BioGRID) [PMID 28611215]; HRAS (BioGRID) [PMID 30639242]; IFITM1 (BioGRID) [PMID 34709727]; IFITM3 (BioGRID) [PMID 34709727]; IFT57 (IntAct/BioGRID) [PMID 26186194, 28514442, 33961781]; IGF1R (IntAct/BioGRID) [PMID 35384245]; INSR (IntAct/BioGRID) [PMID 35384245]; KDM1A (BioGRID) [PMID 34709266]; KHDRBS2 (BioGRID) [PMID 17643375]; KLK7 (BioGRID) [PMID 33961781]; KPRP (BioGRID) [PMID 33961781].
EHBP1 interacts with KRAS (BioGRID) [PMID 30639242, 34079125]; LAMP1 (IntAct/BioGRID) [PMID 29568061]; LAMTOR1 (BioGRID) [PMID 34079125]; LRRC59 (BioGRID) [PMID 34079125]; LYN (BioGRID) [PMID 34079125]; MARCKS (BioGRID) [PMID 34079125]; MDM2 (BioGRID) [PMID 33961781]; MGST3 (IntAct/BioGRID) [PMID 29568061]; MTCH1 (BioGRID) [PMID 32877691]; MTCH2 (BioGRID) [PMID 32877691]; NAA40 (BioGRID) [PMID 33916271]; NDUFS1 (IntAct/BioGRID) [PMID 27173435]; NRAS (BioGRID) [PMID 30639242]; NTRK3 (IntAct/BioGRID) [PMID 35384245]; NUP155 (BioGRID) [PMID 34079125]; OCIAD1 (BioGRID) [PMID 32877691]; OCLN (BioGRID) [PMID 34079125]; OFD1 (IntAct/BioGRID) [PMID 26638075]; PACSIN1 (IntAct/BioGRID) [PMID 20936779, 31413325]; PDGFRB (IntAct/BioGRID) [PMID 35384245]; PHF21A (BioGRID) [PMID 34709266]; PLGRKT (IntAct) [PMID 29568061]; POF1B (BioGRID) [PMID 33961781]; PTPN1 (BioGRID) [PMID 32877691]; PTRH2 (BioGRID) [PMID 29568061].
EHBP1 interacts with RAB11A (BioGRID) [PMID 34079125, 37232246]; RAB25 (BioGRID) [PMID 37232246]; RAB35 (BioGRID) [PMID 34079125]; RAB3B (BioGRID) [PMID 34079125]; RAB4A (BioGRID) [PMID 34079125]; RAB5A (BioGRID) [PMID 34079125]; RAB8A (IntAct) [PMID 29125462]; RAB9A (BioGRID) [PMID 34079125]; RAC1 (BioGRID) [PMID 31871319]; RAC2 (BioGRID) [PMID 31871319]; RAC3 (BioGRID) [PMID 31871319]; RCOR1 (BioGRID) [PMID 34709266]; RHBDD1 (BioGRID) [PMID 31177093]; RHBDF2 (BioGRID) [PMID 31177093]; RHOA (BioGRID) [PMID 31871319]; RHOB (BioGRID) [PMID 31871319, 34079125]; RHOD (BioGRID) [PMID 31871319]; RHOF (BioGRID) [PMID 31871319]; RHOG (BioGRID) [PMID 31871319]; RHOH (BioGRID) [PMID 31871319]; RHOJ (BioGRID) [PMID 31871319]; RHOQ (BioGRID) [PMID 31871319]; RHOT2 (BioGRID) [PMID 32877691]; RHOU (BioGRID) [PMID 31871319]; RMDN3 (BioGRID) [PMID 32877691].
EHBP1 interacts with RNASE7 (BioGRID) [PMID 33961781]; RND2 (BioGRID) [PMID 31871319]; RNF43 (BioGRID) [PMID 34702444]; RPAP2 (BioGRID) [PMID 17643375]; S100A2 (BioGRID) [PMID 33961781]; SEC61B (BioGRID) [PMID 34079125]; SEC62 (BioGRID) [PMID 34079125]; SERPINA12 (BioGRID) [PMID 33961781]; SLC25A46 (BioGRID) [PMID 32877691]; SOAT1 (IntAct/BioGRID) [PMID 27173435]; STX4 (BioGRID) [PMID 34079125]; STX6 (BioGRID) [PMID 34079125]; STX7 (BioGRID) [PMID 34079125]; STYK1 (IntAct/BioGRID) [PMID 35384245]; TAF9 (IntAct) [PMID 20195357]; TGOLN2 (IntAct/BioGRID) [PMID 29568061]; TMEM17 (IntAct/BioGRID) [PMID 26638075]; TMT1A (BioGRID) [PMID 34079125]; TOMM20 (IntAct/BioGRID) [PMID 29568061]; TOMM22 (IntAct/BioGRID) [PMID 29568061]; TRIM25 (BioGRID) [PMID 29117863]; TRIM67 (BioGRID) [PMID 36215168]; XPO1 (BioGRID) [PMID 26673895]; YWHAG (IntAct/BioGRID) [PMID 36931259]; YWHAH (IntAct/BioGRID) [PMID 36931259].
EHBP1 interacts with ZFPL1 (BioGRID) [PMID 34079125]; ZRANB1 (BioGRID) [PMID 35944360].
EHBP1 is in a complex with BIN1 (CORUM) [PMID 26833786]; RAB8A (CORUM) [PMID 26833786].